# norepinephrine metabolic process

Organism: Homo sapiens
Source: Harmonizome dataset GO Biological Process Annotations 2025
Set type: biological process
Association: gene-biological process associations from curated gene annotations
Measurement: association by literature curation

The chemical reactions and pathways involving norepinephrine, a hormone secreted by the adrenal medulla, and a neurotransmitter in the sympathetic peripheral nervous system and in some tracts in the central nervous system. It is also the demethylated biosynthetic precursor of epinephrine. (Gene Ontology, GO_0042415)

Genes (7):
MOXD1, GATA3, TH, INSM1, ATP7A, DBH, RNF180

Link: http://amigo.geneontology.org/amigo/term/GO:0042415
